Set: RRP12
Species: Homo sapiens
Database: Enrichr library huMAP
Set type: proteins that physically interact with the named protein or belong to its complex
Resource: http://proteincomplexes.org/

Genes (70):
- GZF1 (GDNF inducible zinc finger protein 1)
- RPL17 (ribosomal protein L17)
- SRP72 (signal recognition particle 72)
- NOC2L (NOC2 like nucleolar associated transcriptional repressor)
- TSR1 (TSR1 ribosome maturation factor)
- DDX27 (DEAD-box helicase 27)
- RIOK2 (RIO kinase 2)
- ZNF622 (zinc finger protein 622)
- NOP53 (NOP53 ribosome biogenesis factor)
- RPS5 (ribosomal protein S5)
- GNL3 (G protein nucleolar 3)
- NOC3L (NOC3 like DNA replication regulator)
- PES1 (pescadillo ribosomal biogenesis factor 1)
- MRTO4 (MRT4 homolog, ribosome maturation factor)
- PABPC4 (poly(A) binding protein cytoplasmic 4)
- MOV10 (Mov10 RNA helicase)
- POP1 (POP1 ribonuclease P/MRP subunit)
- NOP56 (NOP56 ribonucleoprotein)
- RPS13 (ribosomal protein S13)
- ZCCHC9 (zinc finger CCHC-type containing 9)
- BMS1 (BMS1 ribosome biogenesis factor)
- LIN28B (lin-28 RNA binding posttranscriptional regulator B)
- DDX21 (DExD-box helicase 21)
- DDX10 (DEAD-box helicase 10)
- SF3B2 (splicing factor 3b subunit 2)
- NIP7 (nucleolar pre-rRNA processing protein NIP7)
- SURF6 (surfeit 6)
- NOP16 (NOP16 nucleolar protein)
- GLYR1 (glyoxylate reductase 1 homolog)
- EBNA1BP2 (EBNA1 binding protein 2)
- LARP7 (La ribonucleoprotein 7, transcriptional regulator)
- DDX31 (DEAD-box helicase 31)
- GTPBP4 (GTP binding protein 4)
- MYBBP1A (MYB binding protein 1a)
- ZC3H8 (zinc finger CCCH-type containing 8)
- DKC1 (dyskerin pseudouridine synthase 1)
- KRI1 (KRI1 homolog)
- RPS24 (ribosomal protein S24)
- CCDC86 (coiled-coil domain containing 86)
- DDX18 (DEAD-box helicase 18)
- LYAR (Ly1 antibody reactive)
- ZNF771 (zinc finger protein 771)
- RBM34 (RNA binding motif protein 34)
- RBM28 (RNA binding motif protein 28)
- NIFK (nucleolar protein interacting with the FHA domain of MKI67)
- RPL26 (ribosomal protein L26)
- CCDC137 (coiled-coil domain containing 137)
- RPS17 (ribosomal protein S17)
- H1-10 (H1.10 linker histone)
- REXO4 (RNA exonuclease 4)
- PURA (purine rich element binding protein A)
- ZCCHC3 (zinc finger CCHC-type containing 3)
- DHX30 (DExH-box helicase 30)
- ZNF512 (zinc finger protein 512)
- NKRF (NFKB repressing factor)
- FTSJ3 (FtsJ RNA 2'-O-methyltransferase 3)
- DHX57 (DExH-box helicase 57)
- DDX24 (DEAD-box helicase 24)
- RPL15 (ribosomal protein L15)
- LTV1 (LTV1 ribosome biogenesis factor)
- ZC3HAV1 (zinc finger CCCH-type containing, antiviral 1)
- RBM19 (RNA binding motif protein 19)
- RPL26L1 (ribosomal protein L26 like 1)
- ZNF629 (zinc finger protein 629)
- YTHDC2 (YTH N6-methyladenosine RNA binding protein C2)
- LARP1 (La ribonucleoprotein 1, translational regulator)
- BRIX1 (biogenesis of ribosomes BRX1)
- RSL1D1 (ribosomal L1 domain containing 1)
- GNL2 (G protein nucleolar 2)
- RRP9 (ribosomal RNA processing 9, U3 small nucleolar RNA binding protein)
